microRNA set: FAM20B
Species: Homo sapiens
Database: miEAA, NPInter mature

microRNAs (2):
- hsa-miR-1228-3p
- hsa-miR-549a-3p
